Transcription factor: ZNF724 (zinc finger protein 724)
Species: Homo sapiens
Database: ChEA3, ARCHS4 co-expression library
Content: the 300 genes whose expression follows the factor's most closely across public RNA-seq samples

Co-expressed genes (300):
ZNF850, ZNF793, CA5A, ZBTB8B, SCAI, ZBTB8A, NPFFR1, ZNF556, TCF23, ZNF713, FAM221A, TSLIG3C, ZGRF1, ZNF90, ATP1A4, IZUMO2, HCAR1, NANOG, PKD1L2, TCEANC2, OR7D2, ZNF8, NMNAT1, AP4S1, ZNF665,
ZNF716, TMEM105, TMEM266, MORN3, TRIM73, GEMIN6, ZNF431, MRPS17P1, ZNF674, KIR3DX1, ZBTB3, BCAS4, ELOCP33, TERB1, ZNF774, NUCB1, VASH2, ZNF891, ZNF506, ADGRD2, MINK1, ATXN7L3, ZNF829, ZNF554, P2RX5-TAX1BP3,
IGHD1-1, IGHD1-14, IGHD1-20, IGHD1-26, IGHD1-7, IGHD1OR15-1A, IGHD1OR15-1B, IGHD2-21, IGHD4-11, IGHD4-17, IGHD4-23, IGHD4-4, IGHD4OR15-4A, IGHD4OR15-4B, IGHD5-12, IGHD5-18, IGHD5-24, IGHD5-5, IGHD5OR15-5A, IGHD5OR15-5B, IGHD6-13, IGHD6-19, IGHD6-25, IGHD6-6, IGHD7-27,
IGHVIII-22-2, TRBD1, TRDD1, TRDD2, TRDD3, NMTRS-TGA3-1, TRIM60P10Y, ELOCP4, SLC9A4, TSPY21P, IGHD3OR15-3A, IGHD3OR15-3B, GJC1, PRR19, ELOCP13, SZRD1, KRTAP5-14P, SKA1, ISY1-RAB43, ZNF320, YWHAEP2, MTND3P3, ACBD7, C5AR2, TSPY16P,
PSPN, APH1A, TLCD2, PPP1R9B, IGHD2OR15-2A, IGHD2OR15-2B, HERC2P8, GTF2IRD2, ZNF70, CNR2, SDF4, HERC2P5, XPNPEP3, ELOCP9, CHMP4B, MTFMT, USHBP1, CDY8P, RHBG, MOGAT3, SPC25, MOGS, UPF1, NFE2L1, SLC35E3,
RBM22P2, ZNF383, KCTD19, U2AF2, LRRC57, MCF2L2, GANAB, ZNF273, MTND3P20, GLB1L3, LRRC36, CEACAM22P, LINC02210, RAB35, UBXN2A, CATSPERG, MGAT4B, TLN1, AKT1, ZNF726, IDO2, TAOK2, MPV17L, SH2D3A, ZNF382,
CCDC150, MTND4P30, BCL2L15, PCDHB1, DAND5, CCNB3P1, RPS6KA5, HYPK, INPPL1, SLC52A1, SLC26A8, SEC61A1, RILPL1, TSPAN10, GNB1, RNFT2, WDR1, RPS6P20, NUGGC, STMND1, ZNF99, OLA1P3, SPIRE2, FAM120A, IGKV2D-36,
MYH9, HELLS, ARF3, DMC1, GPR82, BNIP3P28, P4HB, ZNF843, SLC36A2, CAPNS1, BAG6, KCNG4, RAB1B, TSSC2, BNIP3P37, PRKACA, IFT22, ZNF738, ZNF785, PDE4C, IHO1, CYP27C1, ZNF675, OLA1P2, ORC6,
CIC, SCLY, FAM227A, GRINA, PCDHA9, LAMP1, ZFP42, TRIM72, FLII, SH3BP5L, PGBD4, MPLKIP, ELOCP10, ELOCP34, KIF6, XKR9, SUZ12P1, RDH13, PPP6R1, TMEM192, SLC25A16, ZNF969P, CENPB, PRPF19, SPACA6,
CNKSR3, PRKCSH, LASP1, ZNF814, BLTP2, PTGES3L, ZNF100, NELFB, PPP5D1P, PDCD6IPP2, DNAJC5, EHBP1L1, PCDHGA6, METTL2B, ZBTB7B, MARVELD3, INGX, CFAP92, RAB5C, FUT1, CRIPTOP1, FBXO48, PLXNB2, GINS4, TMEM213,
NOP9, CHAF1B, PBX2, CCDC122, GNB2, CYP3A43, MFN2, PABIR3, USP9YP24, ZNF26, ZNF490, ZNF283, DHODH, TMEM259, PAAF1, ZNF626, MGAT4C, TFE3, F2RL3, ZNF826P, BRK1P2, PCDHA4, PLEKHD1, IRAK1BP1, HMGB1P8,
PDZD7, PLEKHM2, POLN, ZNF321P, ZNF766, LRRD1, HINFP, ZNF587, ZNF396, CATIP, ZNF557, RPAIN, FAAP24, ZNF101, GSDMA, INTS1, TRAF7, OPA3, HNRNPUL2-BSCL2, SNRNP70, PCBD2, CHPF2, EBPL, METTL2A, ZNF567
